microtubule plus-end
Sus scrofa, Gene Ontology annotations

The growing (plus) end of a microtubule. In vitro, microtubules polymerize more quickly at the plus end than at the minus end. In vivo, microtubule growth occurs only at the plus end, and the plus end switches between periods of growth and shortening, a behavior known as dynamic instability.

Identifier: GO:0035371
Synonyms: growing microtubule plus end; microtubule plus end
Parent terms: is a microtubule end
Aspect: cellular component
Evidence codes: IBA biological aspect of ancestor; IEA electronic annotation

Genes annotated directly (7):
- CKAP5 (cytoskeleton associated protein 5): colocalizes with, IBA; IEA
- GAS2L1 (growth arrest specific 2 like 1): colocalizes with, IBA
- GAS2L2 (growth arrest specific 2 like 2): colocalizes with, IBA; IEA
- MAPRE3 (microtubule associated protein RP/EB family member 3): is active in, IBA | located in, IEA
- NCKAP5L (NCK associated protein 5 like): is active in, IBA | located in, IEA
- SLAIN1 (SLAIN motif family member 1): colocalizes with, IBA
- SLAIN2 (SLAIN motif family member 2): colocalizes with, IBA

Genes annotated directly: located in, IEA (7):
CDK5RAP2, KIF2C, KIF18B, NUMA1, KNSTRN, DCTN1, SPAG5

Genes annotated directly: is active in, IBA (8):
- TBCB (tubulin folding cofactor B)
- MAPRE1 (microtubule associated protein RP/EB family member 1)
- CLIP4 (CAP-Gly domain containing linker protein family member 4)
- CLIP1 (CAP-Gly domain containing linker protein 1)
- CLIP2 (CAP-Gly domain containing linker protein 2)
- CLIP3 (CAP-Gly domain containing linker protein 3)
- NCKAP5 (NCK associated protein 5)
- MAPRE2 (microtubule associated protein RP/EB family member 2)
